PD083853
Homo sapiens, Probes & Drugs

Targets (4):
- CSF1R (colony stimulating factor 1 receptor): biochemical pActivity 6.22
- KDR (kinase insert domain receptor): biochemical pActivity 6.3
- LCK (LCK proto-oncogene, Src family tyrosine kinase): biochemical pActivity 5.52
- MAPK14 (mitogen-activated protein kinase 14): biochemical pActivity 7.96
